KIAA1210
Homo sapiens, miEAA, miRTarBase mature

microRNAs (50):
hsa-miR-7159-5p, hsa-miR-30b-3p, hsa-miR-30c-1-3p, hsa-miR-634, hsa-miR-3689a-3p, hsa-miR-149-3p, hsa-miR-1292-3p, hsa-miR-6788-5p, hsa-miR-887-5p, hsa-miR-4528, hsa-miR-555, hsa-miR-6513-5p, hsa-miR-450a-1-3p, hsa-miR-6861-5p, hsa-miR-6780a-5p, hsa-miR-4793-3p, hsa-miR-3689c, hsa-miR-3122, hsa-miR-7703, hsa-miR-3913-5p, hsa-miR-194-5p, hsa-miR-208a-5p, hsa-miR-7977, hsa-miR-208b-5p, hsa-miR-4284,
hsa-miR-6776-5p, hsa-miR-6785-5p, hsa-miR-3140-3p, hsa-miR-7106-5p, hsa-miR-23c, hsa-miR-6883-5p, hsa-miR-1298-3p, hsa-miR-3144-3p, hsa-miR-30c-2-3p, hsa-miR-338-3p, hsa-miR-23a-3p, hsa-miR-597-5p, hsa-miR-24-3p, hsa-miR-6799-5p, hsa-miR-3065-5p, hsa-miR-4728-5p, hsa-miR-3145-5p, hsa-miR-592, hsa-miR-4252, hsa-miR-3689b-3p, hsa-miR-6779-5p, hsa-miR-1273h-5p, hsa-miR-23b-3p, hsa-miR-665, hsa-miR-130a-5p
